Disease: renal-hepatic-pancreatic dysplasia
Species: Homo sapiens
Database: Alliance of Genome Resources disease annotations
Description: A physical disorder characterized by pancreatic fibrosis, renal dysplasia and hepatic dysgenesis; it is usual fatal soon after birth.
Identifier: DOID:0060259
Synonyms: Ivemark's syndrome; RHPD
Parent terms: is a physical disorder; is a pancreas disease; is a cystic kidney disease; is a liver disease
Child terms with annotated genes: Meckel syndrome 7 (1)
Evidence codes: IAGP association of genotype and phenotype

Associated genes (2):
- NEK8 (NIMA related kinase 8): implicated, IAGP
- NPHP3 (nephrocystin 3): implicated, IAGP
